GO term: synaptic vesicle endocytosis
Species: Xenopus laevis
Database: Gene Ontology annotations
Description: A vesicle-mediated transport process, in which the synaptic vesicle membrane constituents are retrieved from the presynaptic membrane on the axon terminal after neurotransmitter secretion by exocytosis. Synaptic vesicle endocytosis can occur via clathrin-dependent and clathrin-independent mechanisms.
Identifier: GO:0048488
Parent terms: is a presynaptic endocytosis; part of synaptic vesicle recycling
Aspect: biological process
Evidence codes: ISS sequence or structural similarity

Genes annotated directly (1):
- vamp2.L (vesicle associated membrane protein 2 L homeolog): acts upstream of or within, ISS
